Set: EPH-ephrin mediated repulsion of cells
Species: Homo sapiens
Database: Harmonizome dataset Reactome Pathways 2014
Link: http://www.reactome.org/PathwayBrowser/#/R-HSA-3928665
Set type: pathway

Genes (48):
ADAM10, AP2A1, AP2A2, AP2B1, AP2M1, AP2S1, APH1A, APH1B, CLTA, CLTB, CLTC, CLTCL1, DNM1, EFNA1, EFNA2, EFNA3, EFNA4, EFNA5, EFNB1, EFNB2, EFNB3, EPHA1, EPHA10, EPHA2, EPHA3,
EPHA4, EPHA5, EPHA6, EPHA7, EPHA8, EPHB1, EPHB2, EPHB3, EPHB4, EPHB6, FYN, LYN, MMP2, MMP9, NCSTN, PSEN2, PSENEN, RAC1, SRC, TIAM1, VAV2, VAV3, YES1
